Disease: combined oxidative phosphorylation deficiency 22
Species: Homo sapiens
Database: Alliance of Genome Resources disease annotations
Description: A combined oxidative phosphorylation deficiency that has material basis in homozygous or compound heterozygous mutation in the ATP5A1 gene on chromosome 18q21.1.
Identifier: DOID:0111498
Synonyms: COXPD22
Parent terms: is a autosomal recessive disease; is a combined oxidative phosphorylation deficiency
Evidence codes: IAGP association of genotype and phenotype

Associated genes (1):
- ATP5F1A (ATP synthase F1 subunit alpha): implicated, IAGP
